Organism: Caenorhabditis elegans
Source: Gene Ontology annotations
Aspect: biological process
Evidence codes: IBA biological aspect of ancestor; IEA electronic annotation

Genes annotated directly (1):
- sam-4 (BLOC-1-related complex subunit 5): involved in, IEA; IBA

Genes annotated directly: involved in, IBA (5):
pkhm-2, blos-2, blos-7, Y73B6BL.289, kxd-1

GO term: lysosome localization
Any process in which a lysosome is transported to, and/or maintained in, a specific location.
Identifier: GO:0032418
Synonyms: lysosome localisation
Parent terms: is a vacuolar localization
